Organism: Sus scrofa
Source: Gene Ontology annotations
Aspect: biological process
Evidence codes: IBA biological aspect of ancestor; IEA electronic annotation; ISS sequence or structural similarity

Genes annotated directly (2):
- GSDMD (gasdermin D): involved in, IBA; IEA
- CASP1 (caspase 1): involved in, IEA; ISS

Genes annotated directly: involved in, IBA (6):
LOC102165484, LOC100151870, F1SV36, GSDMA, F1SV37, GSDMB

Genes annotated directly: involved in, IEA (8):
GZMA TRIM21 NLRP6 APIP GZMB CASP3 GSDME CASP6

Further genes annotated to more specific terms (1):
NINJ1

GO term: pyroptotic inflammatory response
A gasdermin-dependent inflammatory response that is associated with the generation of pyrogenic mediators such as IL-1beta and IL-18. Gasdermins are activated by caspase-1 or caspase-4/11, or by certain granzymes. In some, but not all cells, it can lead to pyroptotic programmed cell death.
Identifier: GO:0070269
Parent terms: is a inflammatory response
Child terms with annotated genes: pyroptotic cell death (4)
